Set: sensory neuron axon guidance (GO:0097374)
Species: Drosophila melanogaster
Database: FlyEnrichr library GO Biological Process GeneRIF
Set type: genes linked to the term through PubMed papers that mention both

Genes (27):
Actbeta, sli, gogo, robo3, Eph, Sema1a, pll, Trim9, dsx, Ten-m, Ret, daw, Dscam1, Dg, Dys, fra, Ten-a, dl, Wnt4, egh, robo1, NetA, dock, side, robo2,
trio, eya
